# MCM domain

Organism: Homo sapiens
Source: Enrichr library InterPro Domains 2019
Set type: genes whose proteins contain a domain or belong to a family
Resource: https://www.ebi.ac.uk/interpro/

Genes (9):
MCM2, MCM3, MCM4, MCM5, MCM6, MCM7, MCM8, MCM9, MCMDC2
